GO term: metabolite repair
Species: Dictyostelium discoideum
Database: Gene Ontology annotations
Description: A cellular process that, through single- or multi-step enzymatic reactions, repairs useless or toxic endogenous compounds, formed as by-products of primary metabolism, by converting them into useful metabolites.
Identifier: GO:0110051
Parent terms: is a metabolic process
Aspect: biological process
Evidence codes: IBA biological aspect of ancestor

Genes annotated directly (1):
- DDB_G0290799 (uncharacterized protein family, carbohydrate kinase-related): involved in, IBA
